ZNF565 (zinc finger protein 565)
Homo sapiens, ChEA3 tissue library, heart

Content: genes co-expressed with the factor in samples of this tissue

Co-expressed genes (300):
ARB2A, TIGD6, TGDS, ZNF230, TBC1D23, MINDY3, MED31, AKAP10, FBXO33, COPB1, BCL10, BTBD10, GTF2B, PIH1D2, DUSP11, RP2, SNX7, TCP11L1, APPBP2, IFT57, PRMT9, SRP54, HSPA13, ZNF487, SPRTN,
RLIG1, EAPP, NOC3L, SHLD3, CDKL3, C2orf76, WDR44, KATNA1, TBC1D19, C8orf48, RELCH, SLFN12, TRIM23, PIBF1, TBK1, PEX2, PIGN, TYW1, TMEM237, GORAB, ARHGEF33, FASTKD3, PSMD5, NMD3, URI1,
TRMT10A, CNEP1R1, RAB33B, C2orf42, IBTK, ZNF14, WDR47, TBCCD1, POLH, HYLS1, TMEM184C, NCAM2, NECAP1, C14orf119, ZUP1, EXOC1, ARFIP1, SLC30A6, SGCE, RPS6KC1, C4orf33, TMEM179B, PIGV, YME1L1, INTS13,
OSBPL8, CHUK, AZI2, ITCH, BTN2A3P, FAM171B, GTF2H1, RBBP5, RNF170, DCAF17, FAF2, ZNF184, TEFM, RDH11, TXNDC9, RABL3, BORCS5, ODR4, NEK1, RP11-632K20.7, ZHX1, CRK, PALS1, FKBP14, ZNF563,
ZNF317, ANKRA2, ATG5, IRAK4, CRNKL1, SLC30A7, TAF2, SLC25A32, SLC26A4, ZNF547, C10orf88, MYNN, DHFR2, VPS41, ZKSCAN5, RAB22A, C9orf43, ZNF561, BTD, CCDC89, STXBP3, TMEM181, RNF13, ANKIB1, DEPDC7,
PTRH2, SESTD1, DTD2, CHM, GPR180, TM2D1, SKIC3, ARL13B, ASTE1, RP11-432B6.3, CDADC1, ZNF132, MIA2, COG6, SLU7, BLZF1, ZFAND1, ACTRT3, TLK1, LAMP2, DNAJC3, GPATCH11, FKTN, JRKL, TBC1D12,
ADK, ZNF284, C1orf74, ZFP28, TMEM267, VIRMA, BET1, DUSP10, ZBED11, OGFOD1, ZNF343, ATP11B, AASDH, RBM45, ZNF77, SFR1, SEC22C, LYSMD3, SPIDR, IFIT5, KLHL20, RAB2B, PNPLA8, YIPF6, PPP4R1L,
ALG2, YIPF5, ATG4C, PIERCE2, VPS4B, SEC24A, MTFR1, TYW2, EDEM3, TTC8, RABGEF1, ZNF79, CDC42SE1, ZNF599, USO1, ZNF454, COMMD9, ZMYM5, ZNF699, SCFD1, AP3B1, SRFBP1, TRIM32, ERLEC1, MORC3,
POP1, ZNF570, TYW1B, CTBS, FBXO4, EXT1, SPTLC2, WDR5B, FAIM, CFAP206, ARMCX5, TMEM263, CARD6, HSD17B7, COG3, ZNF224, YY2, TTC9C, HYAL3, CLTC, PIGK, GOPC, METTL8, PHAX, CNN3,
TRIM34, MINDY4, KIF3B, GOLGA5, DRC9, ZNF2, RBM43, SSR1, TAF13, STIMATE, PMS2P1, ATL1, AL022067.1, MTDH, SDAD1, SLC39A6, BAG5, RAB3GAP1, ABRAXAS2, TOPORS, CNST, SCARB2, RP11-366M4.11, ZNF263, STX2,
FBXO34, MTMR12, FAM114A2, LMBRD2, ZNF329, TLR6, POP4, RNF111, SUSD1, ENTPD5, GNAQ, HSD17B7P2, ZFYVE1, SPAG9, MTRF1, LZTFL1, ALG5, TTC27, ADPRM, TRNT1, CLINT1, STX7, ATG3, NBN, NSUN4,
KCTD7, ZNF502, MTMR2, SPART, RPP30, ERCC5, ZW10, COMMD3-BMI1, CSNK1G3, ZNF45, GGCX, SLC71A1, CHIC2, WDFY1, CALU, SLC23A3, PPM1D, VAMP7, FIG4, BBS7, CCNDBP1, DOCK10, PHOSPHO2, COQ10B, PPP2R3C
